rRNA (uridine-2'-O-ribose)-methyltransferase activity
Escherichia coli K-12, Gene Ontology annotations

Catalysis of the reaction: a uridine in rRNA + S-adenosyl-L-methionine = a 2'-O-methyluridine in rRNA + S-adenosyl-L-homocysteine + H+.

Identifier: GO:0008650
Synonyms: rRNA (uridine-2'-O-)-methyltransferase activity
Parent terms: is a rRNA (uridine) methyltransferase activity; is a RNA 2'-O-methyltransferase activity
Aspect: molecular function
Evidence codes: IBA biological aspect of ancestor; IDA direct assay; IEA electronic annotation

Genes annotated directly (1):
- rlmE (23S rRNA 2'-O-ribose U2552 methyltransferase): enables, IDA PMID:10748051; IBA; IEA
